Organism: Aspergillus nidulans FGSC A4
Source: Gene Ontology annotations
Aspect: biological process
Evidence codes: IBA biological aspect of ancestor; IEA electronic annotation

Genes annotated directly (3):
- ANIA_04518 (WD repeat protein): involved in, IEA
- ANIA_01762 (LAMTOR1/MEH1 family protein): involved in, IEA
- sec13 (GTPase-activating protein SEC13): involved in, IBA

Further genes annotated to more specific terms (7):
- ANIA_00953 (GTR/RAG family Ras-related GTP-binding protein)
- ANIA_04598 (folliculin domain-containing protein)
- ANIA_05889 (protein seh1)
- ANIA_08701 (Mtc5p)
- ANIA_08796 (Rag GTPase GTR1)
- ANIA_10564 (uncharacterized protein)
- rhbA (putative GTPase rhbA)

GO term: positive regulation of TOR signaling
Any process that activates or increases the frequency, rate or extent of TOR signaling.
Identifier: GO:0032008
Synonyms: positive regulation of target of rapamycin signaling pathway; positive regulation of target of rapamycin signalling pathway; positive regulation of TOR signaling pathway; positive regulation of TOR signalling pathway; up regulation of TOR signaling pathway; up-regulation of TOR signaling pathway
Parent terms: is a regulation of TOR signaling; is a positive regulation of intracellular signal transduction
Regulates: positively regulates TOR signaling
Child terms with annotated genes: positive regulation of TORC1 signaling (9)
